Disease: liver glycogen storage disease
Species: Homo sapiens
Database: Rat Genome Database disease ontology annotations
Description: A glycogen storage disease that has material basis in homozygous or compound heterozygous mutation in the GYS2 gene which encodes glycogen synthase-2, on chromosome 12p12.
Identifier: DOID:0061271
Synonyms: glycogen storage disease 0, liver; GLYCOGEN STORAGE DISORDER DUE TO HEPATIC GLYCOGEN SYNTHASE DEFICIENCY; GSD 0a; GSD0A; GYS2-RELATED CONDITION; hypoglycemia with deficiency of glycogen synthetase in the liver
Parent terms: is a autosomal recessive disease; is a glycogen storage disease; is a liver disease
Evidence codes: EXP inferred from experiment; IAGP association of genotype and phenotype

Genes annotated directly (2):
- GYS2 (glycogen synthase 2): EXP from CTD; IAGP from ClinVar; IAGP from OMIM; 4 more
- ELAC2 (elaC ribonuclease Z 2): IAGP from ClinVar PMID:28492532
